flagellated sperm motility
Xenopus tropicalis, Gene Ontology annotations

The directed, self-propelled movement of a cilium (aka flagellum) that contributes to the movement of a flagellated sperm.

Identifier: GO:0030317
Synonyms: flagellated sperm movement; sperm flagellum movement; sperm flagellum movement involved in flagellated sperm motility; sperm flagellum movement involved in flagellated sperm movement
Parent terms: is a cilium-dependent cell motility; is a cilium movement involved in cell motility; is a sperm motility
Child terms with annotated genes: sperm flagellum assembly (17)
Aspect: biological process
Evidence codes: IBA biological aspect of ancestor; IEA electronic annotation; ISS sequence or structural similarity

Genes annotated directly (3):
- dnaaf11 (dynein axonemal assembly factor 11): acts upstream of or within, ISS
- drc7 (dynein regulatory complex subunit 7): acts upstream of or within, ISS | involved in, IBA
- ints13 (integrator complex subunit 13): acts upstream of or within, ISS

Genes annotated directly: acts upstream of or within, IEA (4):
- cep78 (centrosomal protein 78kDa)
- cfap107 (cilia and flagella associated protein 107)
- cfap68 (cilia and flagella associated protein 68)
- dnah1 (dynein axonemal heavy chain 1)

Genes annotated directly: involved in, IBA (21):
dnaaf6, drc4, iqub, LOC100489248, LOC100490189, LOC100493511, LOC100496251, LOC101730880, LOC101730911, LOC101734221, LOC105946870, LOC105947023, LOC116408257, LOC116409496, LOC116409788, LOC116410516, LOC116411000, lztfl1, ropn1l, ttll3, XB5950141

Further genes annotated to more specific terms (16):
- ttll5 (tubulin tyrosine ligase like 5)
- cfap61 (cilia and flagella associated protein 61)
- cfap44 (cilia and flagella associated protein 44)
- tpgs1 (tubulin polyglutamylase complex subunit 1)
- cfap157 (cilia and flagella associated protein 157)
- yif1b (Yip1 interacting factor homolog B, membrane trafficking protein)
- cfap47 (chromosome X open reading frame 22)
- cfap206 (cilia and flagella associated protein 206)
- dnah12 (dynein, axonemal, heavy chain 12)
- armc2 (armadillo repeat containing 2)
- ttll1 (tubulin tyrosine ligase like 1)
- cfap65 (cilia and flagella associated protein 65)
- cfap43 (cilia and flagella associated protein 43)
- iqcg (IQ motif containing G)
- ttc12 (tetratricopeptide repeat domain 12)
- spef2 (sperm flagellar 2)
